# Krukenberg carcinoma

Organism: Xenopus tropicalis
Source: Alliance of Genome Resources disease annotations
Evidence codes: IEA electronic annotation

An ovary epithelial cancer that is a metastatic signet-ring cell carcinoma, which spreads to the ovary from gastric tissue.

Associated genes (1):
- cd44 (CD44 molecule (IN blood group)): marker via orthology, IEA based on CD44 (Hsa)

Identifier: DOID:9597
Synonyms: Krukenberg's tumor; Krukenberg neoplasm; Krukenbergs tumor; Krukenberg tumor
Parent terms: is a ovary epithelial cancer; is a signet ring cell adenocarcinoma
